microRNA set: GO0070206 protein trimerization
Species: Homo sapiens
Database: miEAA, miRWalk GO mature

microRNAs (11):
- hsa-let-7a-5p
- hsa-miR-124-3p
- hsa-miR-1260b
- hsa-miR-146a-5p
- hsa-miR-16-5p
- hsa-miR-192-5p
- hsa-miR-215-5p
- hsa-miR-26b-5p
- hsa-miR-335-5p
- hsa-miR-421
- hsa-miR-96-5p
